Duane retraction syndrome
Saccharomyces cerevisiae S288C, Alliance of Genome Resources disease annotations

A strabismus characterized by a failure of cranial nerve VI (the abducens nerve) to develop normally, resulting in restriction or absence of abduction, adduction, or both, and narrowing of the palpebral fissure and retraction of the globe on attempted adduction.

Identifier: DOID:12557
Synonyms: acrorenoocular syndrome; acrorenoocular syndromes; co-contractive retraction syndrome; co-contractive retraction syndromes; DRS; Duane's syndrome
Parent terms: is a syndrome; is a strabismus; is a Hereditary Eye Diseases
Child terms with annotated genes: Duane retraction syndrome 2 (1); blepharophimosis, ptosis, and epicanthus inversus syndrome (1)
Evidence codes: IEA electronic annotation

Associated genes (2):
- RGA1 (GTPase-activating protein RGA1): implicated via orthology, IEA based on Chn1 (Mmu)
- RGA2 (GTPase-activating protein RGA2): implicated via orthology, IEA based on Chn1 (Mmu)

Further genes annotated to more specific terms (2):
- BEM2 (GTPase-activating protein BEM2)
- HCM1 (Hcm1p)
